Transcription factor: EOMES (eomesodermin)
Species: Homo sapiens
Database: ChEA3 tissue library, fibroblast
Content: genes co-expressed with the factor in samples of this tissue

Co-expressed genes (300):
CCKBR, SOX17, DIO3, RP11-40A7.2, LHX1, CLVS2, CER1, CALCR, FOXA2, CXCR4, HTR1E, KEL, GATA4, SORCS1, EVX1, FZD5, COL9A2, ALPK3, FAM184A, FGFR3, OTX2, RASSF10, FGF17, SHISAL2B, B4GALNT3,
MMP15, CNTNAP2, PIK3R5, SEMA3E, FBN3, COL4A6, LEFTY1, LEFTY2, ATP12A, CNGA4, KCNH8, MARCHF11, LRRC37A12P, EDA, NALF2, AMHR2, SLC2A3, TMEM121B, GATA3, SLCO2A1, GSC, CAMSAP3, PLPPR3, NOTUM, ITLN2,
SLC5A9, COL6A4P2, VWF, GATA6, CABS1, CPSF1P1, KRT8, FREM1, TRABD2B, ARHGEF16, IHH, MYO3A, PRTG, TSPEAR, SP5, COCH, RAB17, LAPTM4B, ROR2, RPRM, APOC1, TRPM2, COL2A1, APOE, ARHGAP40,
RP11-758I14.3, LAMA1, VWFP1, MACROH2A2, ENTREP2, JAKMIP1, KLHL14, WNT8A, SFRP5, GRIK3, CCDC177, LRRTM1, RP11-655M14.4, DKK4, TBXT, COL23A1, DLK1, APLNR, MSGN1, ERBB4, CFC1, WFDC2, MYL7, KCNK12, CTSV,
KRT16P2, ZIC3, DACT2, HAND1, FOXJ1, COL9A3, SHC2, EPCAM, PLXNA2, NODAL, SERPINB9, BMP7, GTF2IP4, LRRC3, MERTK, KLF8, EFNA2, DSCAM, FZD8, RTN4RL1, PSKH2, NTS, TMC6, LGR5, ZAP70,
AGL, TMEM150C, ARSL, SSBP3, CCDC182, KRT16P1, CYP26A1, PTPN5, RP11-53M11.5, MNX1, NMNAT1P3, PREX1, OVCH2, ANKRD6, FOXI1, ZIC2, LLNLF-173C4.1, NUDT4, GLT1D1, SEZ6L, LRIG3, MAGEB17, TYRO3, C2CD4C, FGFR4,
SOFU1, CAPN13, TMEFF1, NPY5R, CUX2, SLC25A29, LLGL2, BPIFA1, NME8, IQCF5, FAM222A, GATM, LSR, CBLN1, ARHGAP4, TCF15, TNFRSF11A, CLTRN, MEX3A, GPC4, COL18A1, IGLON5, NPPB, FCER1A, FGD6,
TUBBP5, VRTN, PODXL, FRZB, COL22A1, HPGD, TMPRSS11E, LARP7, MIXL1, RNF44, GNAL, ITGA9, CELSR1, SMAD6, GALNT17, KIT, CAMKK2, PNMA3, NXF2, MATN3, SLC34A2, SEMA3G, VANGL2, S100A14, TMEM88,
SEMA4C, NBPF12, FLRT3, P3H2, STAG3, GJA4, OVOL2, C5, VAMP8, CRB3, CNTFR, KIF12, MYORG, DSC2, CTB-167G5.7, RP13-346H10.2, PPM1H, CACHD1, SALL3, CFC1B, POLE, CACNA1B, KIF26A, CGNL1, NKD1,
CLSTN3, PTPN6, CBX2, PRSS50, PBX2, AFDN, GAL, HIC2, PRAG1, PRIMA1, MTND5P1, LGALS12, ILF3, KRT16P3, SPTBN2, TMEM63A, ALPL, FGF4, NDRG4, CYP4X1, PPFIBP2, FSCN1, GJA1, WFIKKN1, DENND1C,
RP11-757F18.3, PAQR9, YBX2, ZNF48, SLC7A5, PCDHB5, SALL4, KRT8P1, FXYD6, TBX22, FOXA3, IGSF3, RP11-655M14.14, PPP1R16B, PGGHG, SACK1H, PITX2, PRR23D2, PTP4A3, B4GALNT4, ADRA2C, CACNA1H, TRIM17, KCNK5, EMID1,
F11R, MARCKSL1, KCNG1, RP13-726E6.2, ARHGEF4, CACNA2D2, INPP4A, ATP11A, RAB15, CLDN6, PLEKHB1, CRIPTO, PTPRD, SALL1, RCOR2, GLRA4, LPAR2, TOMM20, KRT8P7, PPP1R1A, RFPL2, NCAN, OBSCN, SEMA5B, ZSWIM5
